# Pancreatic ductal cell, Pancreas

Organism: Mus musculus
Source: CellMarker 2.0
Tissue: Pancreas
Condition: normal

Marker genes (1):
- CK7: experiment (PMID 17258722)

Cell Ontology: CL:0002079
Papers: Isolation of mouse pancreatic ductal progenitor cells expressing CD133 and c-Met by flow cytometric cell sorting. Gastroenterology 2007 (PMID 17258722)
